microRNA set: histone H3-K27 methylation (GO:0070734)
Species: Mus musculus
Database: miEAA, GO Annotations indirect mature

microRNAs (3):
- mmu-miR-190a-5p
- mmu-miR-340-5p
- mmu-miR-7b-5p
